Organism: Mus musculus
Source: miEAA, miRTarBase mature

microRNAs (3):
- mmu-miR-19b-3p
- mmu-miR-324-3p
- mmu-miR-340-5p

microRNA set: Maml1
